TG(16:0/22:5(4Z,7Z,10Z,13Z,16Z)/22:4(7Z,10Z,13Z,16Z))
Homo sapiens, Harmonizome dataset HMDB Metabolites of Enzymes

Link: http://www.hmdb.ca/metabolites/HMDB44464
Set type: metabolite
Association: protein-metabolite associations by manual literature curation
Measurement: association by literature curation

Genes (34):
- PNLIPRP1 (pancreatic lipase related protein 1)
- LIPE (lipase E, hormone sensitive type)
- LPL (lipoprotein lipase)
- CETP (cholesteryl ester transfer protein)
- CPT1B (carnitine palmitoyltransferase 1B)
- CPT2 (carnitine palmitoyltransferase 2)
- DGAT1 (diacylglycerol O-acyltransferase 1)
- APOA1 (apolipoprotein A1)
- MTTP (microsomal triglyceride transfer protein)
- CPT1A (carnitine palmitoyltransferase 1A)
- LIPG (lipase G, endothelial type)
- MGLL (monoglyceride lipase)
- PNLIPRP2 (pancreatic lipase related protein 2 (gene/pseudogene))
- PNLIP (pancreatic lipase)
- APOC3 (apolipoprotein C3)
- MOGAT3 (monoacylglycerol O-acyltransferase 3)
- MOGAT1 (monoacylglycerol O-acyltransferase 1)
- CEL (carboxyl ester lipase)
- DGAT2 (diacylglycerol O-acyltransferase 2)
- PNPLA4 (patatin like domain 4, phospholipase and triacylglycerol lipase)
- PNPLA3 (patatin like domain 3, 1-acylglycerol-3-phosphate O-acyltransferase)
- APOA4 (apolipoprotein A4)
- PLB1 (phospholipase B1)
- LIPF (lipase F, gastric type)
- CES1 (carboxylesterase 1)
- LIPA (lipase A, lysosomal acid type)
- SLC27A1 (solute carrier family 27 member 1)
- APOB (apolipoprotein B)
- CD36 (CD36 molecule (CD36 blood group))
- APOA5 (apolipoprotein A5)
- APOE (apolipoprotein E)
- P4HB (prolyl 4-hydroxylase subunit beta)
- MOGAT2 (monoacylglycerol O-acyltransferase 2)
- LIPC (lipase C, hepatic type)
